Organism: Homo sapiens
Source: miEAA, miRTarBase mature

microRNAs (30):
- hsa-miR-1236-3p
- hsa-miR-124-3p
- hsa-miR-1470
- hsa-miR-1915-3p
- hsa-miR-3120-5p
- hsa-miR-3183
- hsa-miR-4267
- hsa-miR-4279
- hsa-miR-4469
- hsa-miR-4667-3p
- hsa-miR-4691-5p
- hsa-miR-4707-3p
- hsa-miR-4716-3p
- hsa-miR-4723-3p
- hsa-miR-4747-3p
- hsa-miR-4757-5p
- hsa-miR-483-3p
- hsa-miR-5193
- hsa-miR-6744-3p
- hsa-miR-6749-3p
- hsa-miR-6764-5p
- hsa-miR-6769b-3p
- hsa-miR-6780a-3p
- hsa-miR-6792-3p
- hsa-miR-6794-5p
- hsa-miR-6798-5p
- hsa-miR-6845-3p
- hsa-miR-6888-3p
- hsa-miR-7108-3p
- hsa-miR-7111-3p

microRNA set: PHF21B
